Organism: Homo sapiens
Source: RegNetwork

Targets (3):
- IL2 (interleukin 2)
- NFATC2 (nuclear factor of activated T cells 2)
- TNF (tumor necrosis factor)

Regulator: EGR4 (early growth response 4)
